Relations of Homo sapiens MIR548AJ1 in curated interaction databases, through Pathway Commons

MIR548AJ1 interacts with HUWE1 (BioGRID) [PMID 25147182].